Compound: WAY-274579
Species: Homo sapiens
Database: Probes & Drugs

Targets (7):
- MAPT (microtubule associated protein tau): biochemical pActivity 4.95
- PKM (pyruvate kinase M1/2): biochemical pActivity 4.8
- TP53 (tumor protein p53): biochemical pActivity 4.9
- TSHR (thyroid stimulating hormone receptor): biochemical pActivity 6.4
- LMNA (lamin A/C): biochemical pActivity 4.65
- NPSR1 (neuropeptide S receptor 1): biochemical pActivity 5.0
- AMPC: biochemical pActivity 5.2
